microRNA set: CUGCAAC
Species: Mus musculus
Database: miEAA, miRBase Seed family mature

microRNAs (1):
mmu-miR-6418-3p
